Organism: Homo sapiens
Source: Harmonizome dataset Biocarta Pathways
Set type: pathway
Association: protein-pathway associations from curated pathways
Measurement: association by literature curation

Genes (44):
CALR ATP2A2 ADSS2 IGF1 GRB2 PDPK1 GATA4 YWHAH MEF2C EDN1 NPPA CAMK4 HAND2 CTF1 NKX2-5 ACTA1 AKT1 CAMKK2 HDAC9 TNF MAPK8 GSK3B ALOX15B PIK3R1 ELSPBP1
ATP2A1 HBEGF NFATC1 CREBBP HDAC5 HAND1 CAMK2B HRAS SHC1 PIK3CA PPP3CB RPS6KB1 SOS1 CAMKK1 MYL2 PPP3CC ATP2A3 PPP3CA LIF

Gene set: nfat and hypertrophy of the heart
Link: http://cgap.nci.nih.gov/Pathways/BioCarta/h_nfatPathway
